Organism: Sus scrofa
Source: Gene Ontology annotations
Aspect: molecular function
Evidence codes: IEA electronic annotation

Genes annotated directly: enables, IEA (5):
- SLC28A1 (solute carrier family 28 member 1)
- SLC29A2 (solute carrier family 29 member 2)
- SLC29A1 (solute carrier family 29 member 1)
- SLC28A3 (solute carrier family 28 member 3)
- SLC28A2 (solute carrier family 28 member 2)

GO term: uridine transmembrane transporter activity
Enables the transfer of uridine, uracil riboside, from one side of a membrane to the other.
Identifier: GO:0015213
Parent terms: is a pyrimidine nucleoside transmembrane transporter activity
